Sarcophaga argyrostoma: curated Gene Ontology annotations
Source: UniProt-GOA
Evidence codes: ISS sequence or structural similarity

extracellular region (cellular component, GO:0005576)
- PPO3 (Phenoloxidase 3): located in, ISS
